# positive regulation of endothelial cell proliferation

Organism: Homo sapiens
Source: miEAA, miRPathDB GO Biological process mature

microRNAs (26):
- hsa-miR-200b-3p
- hsa-miR-27a-3p
- hsa-miR-199a-3p
- hsa-miR-133b
- hsa-miR-181a-5p
- hsa-miR-199a-5p
- hsa-miR-128-3p
- hsa-miR-106a-5p
- hsa-miR-22-3p
- hsa-miR-140-5p
- hsa-miR-29b-3p
- hsa-miR-200c-3p
- hsa-miR-34a-5p
- hsa-miR-155-5p
- hsa-miR-429
- hsa-miR-145-5p
- hsa-miR-152-3p
- hsa-miR-21-5p
- hsa-miR-31-3p
- hsa-miR-223-3p
- hsa-miR-625-3p
- hsa-miR-125a-5p
- hsa-miR-296-5p
- hsa-miR-126-3p
- hsa-miR-218-5p
- hsa-let-7c-5p
